DQX1 (Homo sapiens): relations recorded in MSigDB transcription factor motif sets

DQX1 has its expression controlled by ETS2; HNF1A; HNF4A; LEF1; SMAD1; SPZ1; TCF4; VDR; ZIC1.